Organism: Rattus norvegicus
Source: miEAA, GO Annotations indirect mature

microRNAs (1):
rno-miR-434-3p

microRNA set: annulate lamellae (GO:0005642)
